microRNA: mmu-miR-706
Species: Mus musculus
Database: DIANA-TarBase v9

Targets supported by HITS-CLIP (305):
0610030E20Rik, Abr, Acat1, Acbd3, Acsl3, Acvr2a, Adam19, Adam9, Adgra3, Adk, Afap1, Agt, Akr1c6, Alpl, Amz2, Ankhd1, Anp32e, Apbb2, Apob, Appl1, Arhgap21, Arhgap5, Arhgef17, Armcx4, Arpc2,
Arpc5, Ash1l, Atad2b, Atosa, Atp13a3, Atp2b1, Atp6v1c1, Atp7a, Atrx, Avl9, B2m, B3galnt2, B4galt5, BC005537, Bcl10, Bcr, Brwd1, Caap1, Cab39, Calm1, Camk2d, Cand1, Cav2, Ccna2, Ccni,
Cdhr5, Cdk8, Cdkn1b, Cenpf, Cep55, Cep85l, Cers6, Chd2, Chd4, Chd7, Chmp5, Chuk, Clcn5, Cmtm4, Coil, Cpd, Crtc2, Cse1l, Csnk1g2, Csnk2a1, Cstf2, Dck, Ddx21, Ddx47, Diaph1,
Dnmt3a, Dop1a, Dus1l, Dync1i2, Dyrk1a, Edem1, Efr3a, Egln1, Eif4b, Emp1, Erc1, Errfi1, Etnk1, Fam120a, Farp2, Fbxl5, Fndc3b, Fnip1, Fstl1, Fubp1, Fzd5, Ganab, Gdf11, Gem, Gigyf2,
Glis2, Glmp, Glul, Gmps, Gne, Gnptab, Gns, Got2, Gpatch3, Hectd1, Herc1, Hif1an, Hivep2, Hmbox1, Hmg20a, Hmgcr, Hnrnpa2b1, Hoxa10, Hoxa4, Hoxc8, Hsp90aa1, Hsp90ab1, Hspa2, Hspa4, Hspbp1,
Htra3, Ibtk, Igf1, Il13ra1, Ireb2, Isoc1, Itga3, Jcad, Jmjd1c, Kat6a, Kdm6a, Kif5b, Klhdc7a, Lamc2, Lcor, Lmnb2, Lpcat3, Lpgat1, Luzp1, Macroh2a1, Mafb, Map2k4, Map3k3, Map4k3, Map4k4,
Mapre1, Mast2, Mdfic, Mdh1, Med1, Med23, Medag, Mef2d, Mia3, Mib1, Mllt11, Mtdh, Myh4, Myh9, Myo9b, Nbeal2, Ncoa1, Ncoa5, Ndrg2, Nectin1, Nes, Nid2, Nipbl, Notch1, Nr3c1,
Nras, Nudt2, Nufip2, Orc5, Osbpl8, Otud4, Pafah1b2, Paics, Parg, Pbrm1, Pcbp2, Pcbp4, Pcdhga12, Pdlim5, Peli1, Phf3, Pigm, Pitx2, Pja2, Plg, Poglut1, Ppp1r18, Ppp2ca, Ppp6r1, Ppp6r3,
Psme3, Psme4, Ptgr3, Ptgs1, Ptpa, Ptprb, Pura, Pzp2, R3hdm1, Rab11a, Rab1a, Ranbp1, Ranbp2, Rapgef2, Rasa2, Rbm12, Rbm24, Rc3h1, Retreg2, Rfx7, Rhoc, Rnd3, Rnf38, Rpgrip1l, Rreb1,
Rsrp1, Ryr1, Sars1, Sdad1, Sec23ip, Sec62, Septin11, Serinc5, Setd5, Sh3d19, Sidt2, Skil, Slc39a6, Slc39a9, Slc66a2, Slc71a2, Slc72a1, Slc9a9, Slk, Smg1, Spaca6, Sparcl1, Srebf2, Ssh2, Stag2,
Steap4, Taf1, Tbcel, Tent4a, Tgfbr1, Thbd, Timm10, Tln2, Tmem123, Tmem176b, Tmem45a, Tnrc6b, Tns1, Trip12, Tsc22d3, Ttc3, Txnrd1, Uba1, Ube2h, Ube2j1, Ubfd1, Ubn1, Ubr5, Ubxn4, Uhmk1,
Ulk3, Usf3, Usp24, Usp7, Utp14b, Utrn, Vezf1, Vkorc1l1, Vtn, Wac, Washc4, Wee1, Wwp1, Xiap, Xpo1, Xpo7, Xpr1, Zbtb1, Zbtb20, Zbtb39, Zdhhc20, Zdhhc5, Zdhhc9, Zfc3h1, Zfhx4,
Zfp36l2, Zmat2, Zmiz2, Zranb2, Zyg11a
